Gene list: EDRF1-DT
Species: Homo sapiens
Database: Enrichr library lncHUB lncRNA Co-Expression
Set type: genes whose expression correlates most with the named gene across public RNA-seq samples
Resource: https://amp.pharm.mssm.edu/lnchub/

Genes (100):
ANAPC16, ARFIP2, ARIH2OS, ARL3, ATP5MC2, ATRIP, BBIP1, BCCIP, BCDIN3D, BOLA1, C10orf143, C2orf76, C6orf52, CCDC159, CCT6B, CERS4, CHCHD1, COPS9, COQ7, CREB3L4, CUEDC2, CUTA, CYB5D2, DALRD3, DNAJC4,
DPCD, DPM3, DTNB, EDF1, EEF1AKMT1, EIF4EBP3, ENDOV, ETFBKMT, FAM161B, FBXW4, FLYWCH2, FMC1, FRA10AC1, GABARAP, GGPS1, GTF2H5, INO80B-WBP1, KLHDC9, LAMTOR2, LRRC27, LRTOMT, MDP1, METTL25B, MRPL24, MRPL43,
MRPS14, MRPS21, MZT2B, NAA38, NDUFV3, NENF, NME3, NMRAL1, NPRL2, NSMCE1, NTPCR, NUTM2E, PET100, PIERCE2, PIGH, PMVK, POLL, RMND5B, RPL36, SAYSD1, SFXN4, SMDT1, SMIM11, SMIM7, SNRNP35,
STKLD1, SYNE4, THTPA, TMEM187, TMEM205, TMEM219, TMEM25, TMEM254, TMEM256, TMEM9, TRAPPC6A, TSTD1, TTLL1, TZMP1, UROS, VCF2, VPS28, WBP1, WDR83, WDR83OS, YBEY, YPEL1, ZFP2, ZNF32, ZNF446
